Epiglottitis
Homo sapiens, Harmonizome dataset DisGeNET Gene-Disease Associations

An upper respiratory tract disease which involves inflammation of the epiglottis due to infection. Haemophilus influenzae type B is the most common bacterial causative agent, although some cases are attributable to Streptococcus pneumoniae or Streptococcus pyogenes. The infection can cause the epiglottis to either obstruct or completely close off the windpipe. Epiglottitis typically affects children, and is associated with fever, difficulty in swallowing, drooling, hoarseness of voice, and stridor. (Human Disease Ontology, DOID_9398)

Link: https://www.disgenet.org/browser/0/1/0/C0014541
Set type: disease
Association: gene-disease associations curated from genetic association studies
Measurement: genetic association by data aggregation from genome-wide association and other genetic association studies

Genes (1):
- IL10 (interleukin 10)
